Intermediate Filament (GO:0005882)
Homo sapiens, Enrichr library GO Cellular Component 2026

Set type: genes annotated to a Gene Ontology cellular component
Resource: http://www.geneontology.org/

Genes (92):
BBLN, BFSP1, BFSP2, CLIP1, CSNK1A1, DES, DSP, DST, EPPK1, EVPL, FBF1, GFAP, GPER1, HLA-DRB1, INA, KRT1, KRT10, KRT12, KRT13, KRT14, KRT15, KRT16, KRT17, KRT18, KRT19,
KRT2, KRT20, KRT23, KRT24, KRT25, KRT26, KRT27, KRT28, KRT3, KRT31, KRT32, KRT33A, KRT33B, KRT34, KRT35, KRT36, KRT37, KRT38, KRT39, KRT4, KRT40, KRT5, KRT6A, KRT6B, KRT6C,
KRT7, KRT71, KRT72, KRT73, KRT74, KRT75, KRT76, KRT77, KRT78, KRT79, KRT8, KRT80, KRT81, KRT82, KRT83, KRT84, KRT85, KRT86, KRT9, LMNA, LOC100653049, MACF1, MICAL1, NCKIPSD, NEFL,
NEFM, NES, PKP1, PKP2, PLEC, PNN, PPL, PRPH, RTN2, SACK1H, SLC1A4, SYNM, TCHP, TLK2, UPP2, VIM, VMAC
